NLRP1 inflammasome complex
Macaca mulatta, Gene Ontology annotations

An inflammasome complex that consists of two components, NLRP1 (NALP1) and caspase-1 or caspase-5. The exact mechanisms of NLRP1 activation remain obscure, but potassium ion efflux appears to be essential.

Identifier: GO:0072558
Synonyms: NALP1 inflammasome complex
Parent terms: is a canonical inflammasome complex
Aspect: cellular component
Evidence codes: IBA biological aspect of ancestor; IEA electronic annotation

Genes annotated directly (4):
- CASP4 (caspase 4): part of, IBA
- CASP5 (caspase 5): part of, IBA; IEA
- NLRP1 (NLR family pyrin domain containing 1): part of, IEA
- PYCARD (PYD and CARD domain containing): part of, IEA
